MP_THIN_PLACENTA_LABYRINTH
Mus musculus, MSigDB 2026.2.Mm, Mammalian Phenotype Ontology

decrease in the width of the structure where embryonic blood vessels are surrounded by trophoblast cells and maternal blood

Exact source: MP:0011523

Members (15):
Slc38a4, Chm, Itgb8, Qrich1, Ubr4, Fubp1, Colgalt1, Apela, Gab1, Nsdhl, Myh9, Numb, Ccdc8, Nodal, Mapk1
